microRNA set: GO0008385 ikappab kinase complex
Species: Mus musculus
Database: miEAA, miRWalk GO mature

microRNAs (4):
mmu-let-7b-5p, mmu-miR-149-5p, mmu-miR-15a-5p, mmu-miR-7b-5p
